Organism: Aspergillus nidulans FGSC A4
Source: Gene Ontology annotations
Aspect: biological process
Evidence codes: IBA biological aspect of ancestor

Genes annotated directly (1):
- AN5994: involved in, IBA

Further genes annotated to more specific terms (1):
- ANIA_02970 (4-nitrophenylphosphatase)

GO term: metabolite repair
A cellular process that, through single- or multi-step enzymatic reactions, repairs useless or toxic endogenous compounds, formed as by-products of primary metabolism, by converting them into useful metabolites.
Identifier: GO:0110051
Parent terms: is a metabolic process
Child terms with annotated genes: toxic metabolite repair (1)
